# ATC-0175

Organism: Homo sapiens
Source: DSigDB
Evidence: ChEMBL activity

Targets (1):
- HTR2B (5-hydroxytryptamine receptor 2B)
